# N-sulfoglucosamine sulfohydrolase activity

Organism: Sus scrofa
Source: Gene Ontology annotations
Aspect: molecular function
Evidence codes: IBA biological aspect of ancestor; IEA electronic annotation

Catalysis of the reaction: N-sulfo-D-glucosamine + H2O = D-glucosamine + sulfate.

Genes annotated directly (1):
- SGSH (N-sulfoglucosamine sulfohydrolase): enables, IBA; IEA

Identifier: GO:0016250
Synonyms: N-sulphoglucosamine sulphohydrolase activity
Parent terms: is a hydrolase activity, acting on sulfur-nitrogen bonds
